# PC(15:0/22:6(4Z,7Z,10Z,13Z,16Z,19Z))

Organism: Homo sapiens
Source: Harmonizome dataset HMDB Metabolites of Enzymes
Set type: metabolite
Association: protein-metabolite associations by manual literature curation
Measurement: association by literature curation

Genes (77):
- ABCB4 (ATP binding cassette subfamily B member 4)
- APOA5 (apolipoprotein A5)
- ARFGAP1 (ARF GTPase activating protein 1)
- ATP10A (ATPase phospholipid transporting 10A (putative))
- ATP10B (ATPase phospholipid transporting 10B (putative))
- ATP10D (ATPase phospholipid transporting 10D (putative))
- ATP11A (ATPase phospholipid transporting 11A)
- ATP11B (ATPase phospholipid transporting 11B (putative))
- ATP11C (ATPase phospholipid transporting 11C (ATP11C blood group))
- ATP8A1 (ATPase phospholipid transporting 8A1)
- ATP8A2 (ATPase phospholipid transporting 8A2)
- ATP8B1 (ATPase phospholipid transporting 8B1)
- ATP8B2 (ATPase phospholipid transporting 8B2)
- ATP8B3 (ATPase phospholipid transporting 8B3)
- ATP8B4 (ATPase phospholipid transporting 8B4 (putative))
- ATP9A (ATPase phospholipid transporting 9A)
- BDH1 (3-hydroxybutyrate dehydrogenase 1)
- CEPT1 (choline/ethanolamine phosphotransferase 1)
- CHKA (choline kinase alpha)
- CHPT1 (choline phosphotransferase 1)
- CLC (Charcot-Leyden crystal galectin)
- LCAT (lecithin-cholesterol acyltransferase)
- LPCAT1 (lysophosphatidylcholine acyltransferase 1)
- LPCAT2 (lysophosphatidylcholine acyltransferase 2)
- LPCAT3 (lysophosphatidylcholine acyltransferase 3)
- LRAT (lecithin retinol acyltransferase)
- LYPLA1 (lysophospholipase 1)
- LYPLA2 (lysophospholipase 2)
- MOGAT2 (monoacylglycerol O-acyltransferase 2)
- PCTP (phosphatidylcholine transfer protein)
- PCYT1A (phosphate cytidylyltransferase 1A, choline)
- PCYT1B (phosphate cytidylyltransferase 1B, choline)
- PEBP1 (phosphatidylethanolamine binding protein 1)
- PEBP4 (phosphatidylethanolamine binding protein 4)
- PEMT (phosphatidylethanolamine N-methyltransferase)
- PITPNA (phosphatidylinositol transfer protein alpha)
- PITPNB (phosphatidylinositol transfer protein beta)
- PITPNM1 (phosphatidylinositol transfer protein membrane associated 1)
- PITPNM2 (phosphatidylinositol transfer protein membrane associated 2)
- PITPNM3 (PITPNM family member 3)
- PLA2G10 (phospholipase A2 group X)
- PLA2G12A (phospholipase A2 group XIIA)
- PLA2G12B (phospholipase A2 group XIIB)
- PLA2G15 (phospholipase A2 group XV)
- PLA2G1B (phospholipase A2 group IB)
- PLA2G2A (phospholipase A2 group IIA)
- PLA2G2C (phospholipase A2 group IIC)
- PLA2G2D (phospholipase A2 group IID)
- PLA2G2E (phospholipase A2 group IIE)
- PLA2G2F (phospholipase A2 group IIF)
- PLA2G3 (phospholipase A2 group III)
- PLA2G4A (phospholipase A2 group IVA)
- PLA2G4B (phospholipase A2 group IVB)
- PLA2G4C (phospholipase A2 group IVC)
- PLA2G4D (phospholipase A2 group IVD)
- PLA2G4E (phospholipase A2 group IVE)
- PLA2G4F (phospholipase A2 group IVF)
- PLA2G5 (phospholipase A2 group V)
- PLA2G6 (phospholipase A2 group VI)
- PLB1 (phospholipase B1)
- PLCD3 (phospholipase C delta 3)
- PLD1 (phospholipase D1)
- PLD2 (phospholipase D2)
- PLD3 (phospholipase D family member 3)
- PLD4 (phospholipase D family member 4)
- PLD6 (phospholipase D family member 6)
- PLSCR1 (phospholipid scramblase 1)
- PLSCR2 (phospholipid scramblase 2)
- PLSCR3 (phospholipid scramblase 3)
- PLSCR4 (phospholipid scramblase 4)
- PLSCR5 (phospholipid scramblase family member 5)
- PLTP (phospholipid transfer protein)
- PNPLA6 (patatin like domain 6, lysophospholipase)
- PTDSS1 (phosphatidylserine synthase 1)
- SCGB1A1 (secretoglobin family 1A member 1)
- SGMS1 (sphingomyelin synthase 1)
- SGMS2 (sphingomyelin synthase 2)

Link: http://www.hmdb.ca/metabolites/HMDB07958
